# QUINACRINE

Organism: Homo sapiens
Source: DGIdb

Targets (10):
- DRD1 (dopamine receptor D1): DTC
- POLI (DNA polymerase iota): DTC
- RGS4 (regulator of G protein signaling 4): DTC
- USP1 (ubiquitin specific peptidase 1): DTC
- POLK (DNA polymerase kappa): DTC
- EHMT2 (euchromatic histone lysine methyltransferase 2): DTC
- MTOR (mechanistic target of rapamycin kinase): DTC
- G6PD (glucose-6-phosphate dehydrogenase): PharmGKB
- ATAD5 (ATPase family AAA domain containing 5): DTC
- FEN1 (flap structure-specific endonuclease 1): DTC
